Gene group: Gt92 family galactosyltransferases (GT92)
Species: Drosophila melanogaster
Database: FlyBase gene groups
Identifier: FBgg0002092
Parent terms: subgroup of Galactosyltransferases (GALT)

Members (5):
CG12910, CG9395, CG11384, CG3655, CG12715
